GO term: thiomorpholine-carboxylate dehydrogenase activity
Species: Homo sapiens
Database: Gene Ontology annotations
Description: Catalysis of the reaction: NAD(P)+ + thiomorpholine-3-carboxylate = NAD(P)H + 3,4-dehydro-1,4-thiomorpholine-3-carboxylate.
Identifier: GO:0047127
Parent terms: is a oxidoreductase activity, acting on the CH-NH group of donors, NAD or NADP as acceptor
Aspect: molecular function
Evidence codes: IDA direct assay; IEA electronic annotation

Genes annotated directly (1):
- CRYM (crystallin mu): enables, IDA PMID:21332720; IEA
